Organism: Arabidopsis thaliana
Source: Gene Ontology annotations
Aspect: cellular component
Evidence codes: IBA biological aspect of ancestor

Genes annotated directly (1):
- AT2G20420 (ATP citrate lyase (ACL) family protein): part of, IBA

Further genes annotated to more specific terms (2):
AT5G08300 AT5G23250

GO term: succinate-CoA ligase complex
A heterodimeric enzyme complex, usually composed of an alpha and beta chain. Functions in the TCA cycle, hydrolyzing succinyl-CoA into succinate and CoA, thereby forming ATP or GTP.
Identifier: GO:0042709
Parent terms: is a tricarboxylic acid cycle heteromeric enzyme complex
Child terms with annotated genes: succinate-CoA ligase complex (ADP-forming) (2)
